Set: MIR194-2HG
Species: Homo sapiens
Database: Enrichr library lncHUB lncRNA Co-Expression
Set type: genes whose expression correlates most with the named gene across public RNA-seq samples
Resource: https://amp.pharm.mssm.edu/lnchub/

Genes (100):
GPA33, TMEM45B, SACK1E, ASCL2, CDX2, CYP2S1, PLS1, HNF4G, EPS8L3, LRRC66, TMEM54, DHRS11, FUT3, MISP, ANKRD40CL, SATB2, PDX1, FUT5, SEMA4G, TMEM63A, NXPE1, CDC42EP5, BTNL3, MST1R, CAPN10,
ATP10B, BCL2L14, HEPH, BAIAP2L2, LLGL2, PDSS1, PLEKHG6, USH1C, GMDS, FAM3D, C5orf52, GUCY2C, MUC3A, MOGAT3, MEP1A, MTMR11, ZNF575, ADAP1, MYH14, EPHB2, CLCN2, NR1I2, CDX1, VIL1, BNIP5,
HNF4A, SLC26A6, NOXO1, XK, CAPN15, POF1B, IL22RA1, COX19, TRIM15, PHGR1, B3GNT3, TOR4A, MYO1A, FHIP1B, BCL2L15, CALML4, TSPAN8, ANO9, ANKS4B, TRABD2A, FUT2, MUC13, TRIM31, CLRN3, RNF43,
FUT4, MNX1, EFNA2, DGAT1, GPR35, R3HDML, MYO7B, CDH17, PPP1R14D, TMEM150B, PRELID2, KRTAP5-1, NEK3, LGALS4, SPIRE2, PIP5K1B, FOXD2, PRR15L, TNFRSF11A, ETHE1, ACSL5, SPACA4, PKP2, EPCAM, TMEM238L
